Organism: Homo sapiens
Source: Harmonizome dataset DisGeNET Gene-Disease Associations
Set type: disease
Association: gene-disease associations curated from genetic association studies
Measurement: genetic association by data aggregation from genome-wide association and other genetic association studies

Genes (108):
AQP1, VEGFA, EGFR, HLA-B, RASA1, HEY2, LOXL2, CHI3L1, GJA1, PRRX1, HOXA9, CYP2E1, VWF, TGFB2, LOX, TGFBI, IL1B, PRDX1, BRAF, CHST14, APOE, BGN, CCM2, CD36, PAH,
IRF1, ACTB, MYC, NAT2, IRF3, CST3, REN, F10, APP, EPAS1, ALDH2, GYPA, SOX9, TGFB1, ITGAD, KIR3DL1, NHERF1, LOXL3, TP53, TGFBR2, IRAK4, RENBP, IL10, SPP1, IGF2,
CRH, AIM2, OLR1, SERPINA3, HSPB8, RUNX2, SMUG1, IDH1, MTHFR, GSTT1, SMAD4, KRIT1, CCL2, PCSK9, CD34, DDX5, CD207, NES, PAK1, TTR, TEK, NR3C1, CEBPD, TNF, IDH2,
ITGB2, NT5C1A, IL6, CAD, RBP4, MTOR, IRF7, GSTM1, DKK1, CXCL1, NQO1, ELN, LGMN, ADAMTS13, MMP9, ENTPD1, HIF1A, HLA-A, GP6, APOH, MPO, COL18A1, GEM, CYP2D6, PCYT1A,
PLG, PDCD10, IL1A, CYP1A1, HMGB1, EPHX1, NOTCH3, TCF21

Gene set: Vascular Lesions
Link: https://www.disgenet.org/browser/0/1/0/C1402315
